# oxo-acid-lyase activity

Organism: Caenorhabditis elegans
Source: Gene Ontology annotations
Aspect: molecular function
Evidence codes: IEA electronic annotation

Catalysis of the cleavage of a C-C bond by other means than by hydrolysis or oxidation, of a 3-hydroxy acid.

Genes annotated directly (1):
- Y71G12B.10 (hydroxymethylglutaryl-CoA lyase): enables, IEA

Further genes annotated to more specific terms (2):
- C01G10.7 (Citramalyl-CoA lyase, mitochondrial)
- icl-1 (Malate synthase)

Identifier: GO:0016833
Synonyms: oxo-acid lyase activity; oxoacid lyase activity
Parent terms: is a carbon-carbon lyase activity
Child terms with annotated genes: hydroxymethylglutaryl-CoA lyase activity (1); isocitrate lyase activity (1); (S)-citramalyl-CoA lyase activity (1)
